positive regulation of cell differentiation
Xenopus laevis, Gene Ontology annotations

Any process that activates or increases the frequency, rate or extent of cell differentiation.

Identifier: GO:0045597
Synonyms: up regulation of cell differentiation; up-regulation of cell differentiation; upregulation of cell differentiation
Parent terms: is a regulation of cell differentiation; is a positive regulation of cellular process; is a positive regulation of developmental process
Regulates: positively regulates cell differentiation
Child terms with annotated genes: positive regulation of cell fate commitment (2); positive regulation of epithelial to mesenchymal transition (3); positive regulation of cell development (19); positive regulation of epithelial cell differentiation (3); positive regulation of chondrocyte differentiation (3); positive regulation of fat cell differentiation (3); positive regulation of myeloid cell differentiation (7); positive regulation of myoblast differentiation (6); positive regulation of neuron differentiation (17); positive regulation of osteoblast differentiation (1); positive regulation of muscle cell differentiation (5); positive regulation of hematopoietic progenitor cell differentiation (1); positive regulation of stem cell differentiation (3); positive regulation of skeletal muscle cell differentiation (2)
Aspect: biological process
Evidence codes: IEA electronic annotation; ISS sequence or structural similarity

Genes annotated directly (1):
- neurod4.L (neuronal differentiation 4 L homeolog): acts upstream of or within, ISS

Genes annotated directly: acts upstream of or within, IEA (14):
bcl6.L, bcl6.S, bmp2.L, bmp2.S, bmp7.L, bmp7.S, bmpr2.S, gdpd5.S, jag1.L, jag1.S, kdm1a.L, mtor.L, notch3.L, wnt3a.L

Further genes annotated to more specific terms (61):
impact.L gdf5.S ets1.S ambra1.S ventx1.L pithd1.L rbm24.L mturn.S brinp2.L gdf5.L brinp3.S rara.S mapk14.S numbl.L foxd3.S runx2.L lhx1.L csf3.L rest.S brinp1.S tcf12.L foxd3.L ascl1.L syap1.S loxl2.L
sox12.S foxo3.L foxg1.L akirin1.S klhl25.L jup.S olfm1.S irx2.L syap1.L pak3.L rbm24.S brinp3.L cdh2.L tgfb1.L atp11a.S metrnl.L dab2.L hes2.L rassf10.L irx3.L alx1.L serpinf1.L atp11a.L numb.S brinp1.L
tesc.L brinp2.S irx1.L nudt21.L rest.L brd4.L tcf3.L akirin1.L btg1.S csf3.S brd4.S
